mitotic spindle assembly checkpoint signaling
Canis lupus familiaris, Gene Ontology annotations

A mitotic cell cycle checkpoint that delays mitotic sister chromatid separation and consequently the mitotic metaphase/anaphase transition until the spindle is correctly assembled and chromosomes are attached to the spindle. Spindle assembly checkpoint signaling begins with the activated Mph family kinase, and results in the inhibition of the Anaphase Promoting Complex and its activator Sleepy/Cdc20 by the mitotic checkpoint complex (MCC).

Identifier: GO:0007094
Synonyms: mitotic cell cycle spindle assembly checkpoint; mitotic checkpoint; mitotic spindle assembly checkpoint; mitotic spindle assembly checkpoint signalling; signal transduction involved in mitotic cell cycle spindle assembly checkpoint; signal transduction involved in mitotic spindle assembly checkpoint
Parent terms: is a negative regulation of mitotic metaphase/anaphase transition; is a spindle assembly checkpoint signaling; is a mitotic spindle checkpoint signaling
Aspect: biological process
Evidence codes: IBA biological aspect of ancestor; IEA electronic annotation; ISS sequence or structural similarity

Genes annotated directly (2):
- ZWINT (ZW10 interacting kinetochore protein): involved in, IBA
- BIRC5 (baculoviral IAP repeat containing 5): involved in, ISS

Genes annotated directly: involved in, IEA (12):
TTK, ZNF207, IK, SPDL1, HASPIN, A0A8I3P4A2, ZWILCH, TPR, KLHL22, ATM, TRIP13, PLK1

Genes annotated directly: involved in, IEA; IBA (5):
BUB1, TEX14, MAD1L1, BUB1B, LOC100684931

Genes annotated directly: involved in, IBA; IEA (4):
- LOC100687713 (BUB3-interacting and GLEBS motif-containing protein ZNF207)
- ZW10 (zw10 kinetochore protein)
- MAD2L1 (mitotic arrest deficient 2 like 1)
- KNTC1 (kinetochore associated 1)
